Transcription factor: CREB3L3 (cAMP responsive element binding protein 3 like 3)
Species: Homo sapiens
Database: ChEA3, ARCHS4 co-expression library
Content: the 300 genes whose expression follows the factor's most closely across public RNA-seq samples

Co-expressed genes (300):
ALDOB, CDHR2, MOGAT2, CDHR5, PRAP1, XPNPEP2, MYO1A, SLC6A19, MEP1A, SLC10A2, ENPEP, MEP1B, SLC5A1, CPO, CYP4F2, AMN, GBA3, DPEP1, TMIGD1, TM6SF2, MTTP, ACE2, SLC39A5, ANPEP, KHK,
CES2, SLC23A1, SLC7A9, ACE, BTNL3, SI, FABP2, NAALADL1, GUCA2A, SLC28A1, SELENOP, NR1I2, HNF4G, SLC15A1, CLRN3, BTNL8, CYP2C18, CLCA1, DGAT1, APOBEC1, PCK1, SLC13A2, PHGR1, RBP2, CHP2,
APOA4, DEFA6, TMEM253, CYP4F12, GUCY2C, EPS8L3, FABP6, GUCA2B, PLA2G2A, BAIAP2L2, SLC5A9, PCK2, MISP, ADGRG7, NHERF4, HNF4A, REEP6, TM4SF20, ITIH4, PBLD, MUC17, MGAM, MUC3A, ITLN2, C8G,
G6PC1, ABCG8, VIL1, NLRP6, MST1, GPT, PRR15L, DHRS11, FGA, TMEM82, HPX, ADAMDEC1, C8A, MUC13, MAT1A, FABP1, C8B, CLDN15, ACSL5, AKR7A3, ENTPD8, GNA11, ITIH1, PLS1, GSTA1,
SLC5A12, AGXT, LRG1, ORM2, CYP2J2, C9, CCL15-CCL14, C3P1, ERICH4, OTC, CYP2D6, GJB1, ISX, CFHR2, DEFA5, ITIH3, CYP2E1, SULT1A2, TRIM15, CFHR3, GPA33, SERPINF2, CDX1, F9, SLC17A4,
HP, LBP, CDH17, TUBAL3, F12, NR1H4, PROC, CFHR1, PLG, PTPRH, PLB1, SLC25A47, SLC2A2, APOC3, PLCB3, ENPP7, LGALS4, GLYCTK, TMEM176A, HHLA2, KRT20, SERPINA1, VTN, AADAC, MTARC2,
CYP8B1, FTCD, MLXIPL, PAH, UNC5CL, SDCBP2, MAOA, VNN1, ENTPD5, TSPAN8, SERPINC1, MYO15B, RAB17, SLC22A7, C2, DPYS, F2, ACY1, C6, AOC1, ASGR1, C3orf85, CIDEB, HPN, ADH6,
HKDC1, MASP2, CYP2C9, APCS, ABCG5, CYP3A4, SEC16B, TST, CPB2, ASPG, A1BG, CUBN, ASGR2, HSD17B6, MALRD1, ZG16, LRRC66, INHBC, ADH1C, KCNJ13, SLC1A1, USH1C, EPS8L2, F7, ACADS,
PPP1R14D, APOA5, FGL1, MST1P2, SPINK4, SERPINA10, HPD, A1CF, SEMA4G, MS4A10, APOC4-APOC2, C4BPA, GCGR, SLC17A2, CPN2, MGAT4B, FBP1, ARG1, AOX1, PON1, HRG, CYP2C8, HGFAC, CFB, NAT2,
F11, ALPI, HEPH, REG3A, FGG, GDA, ANO9, ANGPTL3, KNG1, CGN, MBL2, ANG, HAO1, TM4SF5, CRP, CCL25, CYP4A11, EPHX2, REG4, ABCC6, OAT, SLC13A1, SULT2A1, CYP2B6, TFR2,
APOF, APOH, TTC38, ASL, GATA5, TDP2, PLA2G12B, TKFC, AGXT2, SEPHS2, TMEM37, HSD17B11, AFM, SMPD3, C5, FMO5, PLGLB2, CAPN5, DPP4, C4A, SLC51B, SLC46A3, SLC27A2, SOWAHA, PEPD,
SLC67A1, MYH14, AGPAT2, SERPINA11, CDX2, CPN1, ABCG2, ORM1, DQX1, TDO2, NAGS, IL22RA1, BAAT, SMIM24, C4B, FMO3, MTMR11, APOC1, CFHR5, SLC39A14, CYP4A22, CFH, CMBL, HSD11B2, HAAO
